PMC8927149-41419 2022 4666 MOESM8 ESM.xlsx-UP CONCvsDNT Jun-2000-2020 QIAGEN All Rights Reserved
Homo sapiens, Enrichr library Rummagene signatures

Study: PMC8927149
Set type: gene sets mined from supplementary tables of open-access papers
Resource: https://rummagene.com/

Labelled up (576):
AATF ABCA1 ACOX1 ACTL6A ACVR2B ACVRL1 ADA ADCY6 ADORA2A ADRA1A ADRA1B ADRA1D ADRB3 AFP AGER AGT AKT1 ALB ALDH2 ALOX5 ANGPT2 ANXA2 ANXA2P2 APOE APP
AR ARG1 ARMC10 ATF1 ATF2 ATF3 ATF4 ATIC ATM ATN1 ATOH7 ATP7B AURKA AURKB BACH1 BAG6 BANP BAX BCAR1 BCAS2 BCL2 BCL2L12 BDNF BID BLVRA
BMP6 BMPR1B BORCS8-MEF2B BRCA2 BRD2 BRIP1 BTK CA4 CABLES1 CACNG8 CALR CAMK4 CARM1 CASP3 CASZ1 CCDC8 CCDC88B CCN5 CCNI CCT5 CD163 CD24 CD38 CD44 CD99
CDH2 CDK1 CDT1 CDX2 CEBPA CEBPB CEBPD CEBPG CELA2A CELA2B CERS2 CERS6 CFTR CHD4 CHKA CHRM1 CHRM2 CHRM3 CHRM4 CLTA CLTB CNGA3 CNPY2 COL1A1 CPE
CRABP1 CREB1 CREB3L1 CREBBP CREM CSF1 CSF1R CSF3 CSH1 CSH2 CSHL1 CTBP1 CTBP2 CTH CTNNBIP1 CTSG CTSZ CXXC1 CYB5R4 CYFIP1 CYP27B1 CYP51A1 CYP7A1 DAB2IP DACH1
DDB1 DDB2 DDIT3 DDX17 DDX24 DDX5 DHX8 DICER1 DKK2 DMP1 DMTF1 DNAJB6 DNAJC3 DNASE1L3 DRD1 DRD2 DTX1 DUSP1 DUSP5 EBF2 EBF4 EGF EGFR EGR1 EGR4
EHF EHMT2 EID2 EIF2A EIF2AK2 EIF2AK3 EIF2AK4 EIF4G2 ELAC2 ELAVL1 ELK1 ELK3 ELK4 ELOA EN1 EP300 EPAS1 EPHB1 EPHB2 EPO ERBB4 ERN1 ESR1 ESR2 ESRRA
ESRRG ETS1 ETS2 ETV6 F2 FANCA FANK1 FBXL12 FBXL17 FECH FFAR3 FGF1 FGF2 FGFR1 FH FHIT FKBPL FLT1 FMR1 FOXO4 FRMD6 FSHR FXYD1 GABBR2 GADD45A
GADD45GIP1 GC GDF2 GDNF GFM1 GH1 GH2 GHRL GJD2 GLI1 GNA15 GNAS GNB1 GNB2 GNE GNRH1 GPER1 GPNMB GPR42 GPRC6A GPX4 GRB2 GSK3B GSTK1 GSTP1
HDAC1 HDAC3 HDAC4 HDAC7 HDLBP HERPUD1 HES1 HES6 HHIP HIC1 HIF1A HIPK2 HLX HMGA1 HNRNPD HOXC8 HOXD3 HP HPGD HPR HRAS HRG HSD11B1 HSPA9 HTT
ICMT ID4 IDH1 IDO1 IFITM2 IFITM3 IFNA1 IFNA10 IFNA13 IFNA14 IFNA16 IFNA17 IFNA2 IFNA21 IFNA4 IFNA5 IFNA6 IFNA7 IFNA8 IFNG IFNL1 IFNL2 IFNL3 IGF1 IGF2
IGFBP7 IL10 IL10RA IL13 IL18 IL1A IL1B IL2 IL20 IL3 IL36G IL5 IL6 IL6ST ING1 ING3 INS INSIG1 INSIG2 INSR IQCB1 IRS1 IRX5 ISL1 JADE1
JAKMIP1 JDP2 JMJD1C JUN JUNB KCNK9 KDM2B KDM4D KDM4E KDM4F KDM5B KLB KLF1 KLF11 KLF16 KMT2A KRAS L1CAM LATS2 LCOR LDLR LIF LIN28A LMNB1 LRP1
MAG MAGED1 MAN2C1 MAP2K1 MAP2K4 MAP2K6 MAP3K1 MAP3K12 MAP3K5 MAPK1 MAPK15 MAPK3 MAPK8 MAPK8IP3 MAPK9 MAPT MAT2A MAX MBTPS1 MC3R MED15 MEF2B MEMO1 MFSD2A MMP1
MMP9 MNDA MPZ MRGPRX2 MRGPRX3 MSI1 MTA2 MTOR MTPN MVP MXI1 MYF5 MYO5A MYOC N4BP2L2 NCOA2 NCOA4 NCOR2 NELFB NEU3 NF2 NFATC1 NFATC3 NFE2L2 NGF
NGFR NOS1 NOS2 NPC1 NPPA NPPB NR0B2 NR1H3 NR2E1 NR3C2 NRF1 NRG1 NRN1 NTF3 NTF4 NTRK2 NUP98 OGA PADI4 PARP1 PAX1 PAX3 PBRM1 PCLAF PCSK4
PDE8A PDGFB PDLIM2 PDX1 PEX2 PEX5L PF4 PF4V1 PHF1 PIAS2 PLCB4 PLG PMEPA1 PNN PON1 PON2 POR POU2F1 POU2F2 POU4F1 POU4F2 PPARA PPARGC1A PPARGC1B PPM1A
PPP1CA PPP1R13B PPP1R13L PPP2R2C PRKAA1 PRKAA2 PRKCA PRKCB PRKCD PRKCE PRKCZ PRR7 PRSS1 PRSS2 PRSS3 PRSS3P2 PSEN1 PSMA7 PTH1R PTHLH PTPN11 PURA PYHIN1 RAB22A RABGEF1
RAD54L2 RAF1 RANBP9 RAPGEF3 RAPGEF4 RARA RARG RASSF3 RASSF6 RCOR1 RCOR2 REST RET RETN REV1 RHOC RNF7 RORA RORC RPL22 RPS6KA2 RPS6KB1 RTN4 RUNX3 RUVBL1
RXRA RYR3 S100A11 S100B SATB1 SBDS SCAP SCGN SCX SH3TC2 SHC1 SIN3A SLC13A1 SLC16A2 SLCO1B1 SLCO1B3 SLCO1B7 SLK SMAD1 SMAD3 SMARCC1 SMYD3 SNCA SOCS3 SOD1
SOD2 SOX11 SOX12 SOX4 SP1 SP3 SPHK1 SPI1 SPP1 SPTAN1 SRCAP SREBF1 SREBF2 SRF SSRP1 STMN1 SUPT16H SUV39H1 TAB1 TAC1 TAF6 TAL1 TAS1R3 TBX2 TCF21
TCF3 TCF4 TCF7L1 TCP1 TDO2 TEK TENM1 TERT TFRC TGFB1 TGFBR2 THRA TICAM2 TLE1 TMPRSS4 TNF TNFSF11 TNFSF12 TNFSF12-TNFSF13 TOP1 TOPBP1 TOR1A TP73 TREM1 TRIB3
TRPM3 TSC2 TSC22D3 TUG1 TWIST1 U2AF2 UACA UBA6 UBE2E1 UBE3A UBR5 UCP1 UGCG UIMC1 USP12 VDR VEGFB WDR13 WNT1 WNT16 WNT3A WT1 ZBTB17 ZBTB5 ZBTB7C
ZBTB8A
